Organism: Homo sapiens
Source: Enrichr library DisGeNET
Set type: genes associated with a disease
Resource: https://www.disgenet.org

Genes (52):
- TAAR1 (trace amine associated receptor 1)
- GRIN1 (glutamate ionotropic receptor NMDA type subunit 1)
- AKT1 (AKT serine/threonine kinase 1)
- CSMD1 (CUB and Sushi multiple domains 1)
- SYNGAP1 (synaptic Ras GTPase activating protein 1)
- KDM1A (lysine demethylase 1A)
- MAGI2 (membrane associated guanylate kinase, WW and PDZ domain containing 2)
- ZNF521 (zinc finger protein 521)
- APOE (apolipoprotein E)
- GSK3B (glycogen synthase kinase 3 beta)
- PLCB1 (phospholipase C beta 1)
- CHST3 (carbohydrate sulfotransferase 3)
- SLC6A1 (solute carrier family 6 member 1)
- GNAS (GNAS complex locus)
- NOS1 (nitric oxide synthase 1)
- SNAP25 (synaptosome associated protein 25)
- ASH2L (ASH2 like, histone lysine methyltransferase complex subunit)
- MDK (midkine)
- NCSTN (nicastrin)
- DTNBP1 (dystrobrevin binding protein 1)
- PPM1G (protein phosphatase, Mg2+/Mn2+ dependent 1G)
- ZIC2 (Zic family zinc finger 2)
- YWHAZ (tyrosine 3-monooxygenase/tryptophan 5-monooxygenase activation protein zeta)
- HTR2A (5-hydroxytryptamine receptor 2A)
- ACTR3 (actin related protein 3)
- PPP3R1 (protein phosphatase 3 regulatory subunit B, alpha)
- AVPR1A (arginine vasopressin receptor 1A)
- ZDHHC8 (zDHHC palmitoyltransferase 8)
- CTSC (cathepsin C)
- MTOR (mechanistic target of rapamycin kinase)
- BACE1 (beta-secretase 1)
- SLC6A3 (solute carrier family 6 member 3)
- TCF4 (transcription factor 4)
- PTGS2 (prostaglandin-endoperoxide synthase 2)
- BECN1 (beclin 1)
- SRGAP3 (SLIT-ROBO Rho GTPase activating protein 3)
- LRRTM1 (leucine rich repeat transmembrane neuronal 1)
- SHANK3 (SH3 and multiple ankyrin repeat domains 3)
- NR4A2 (nuclear receptor subfamily 4 group A member 2)
- NRXN1 (neurexin 1)
- CNR1 (cannabinoid receptor 1)
- RELN (reelin)
- CPLX2 (complexin 2)
- MBP (myelin basic protein)
- MAP6 (microtubule associated protein 6)
- SRR (serine racemase)
- DISC1 (DISC1 scaffold protein)
- YWHAH (tyrosine 3-monooxygenase/tryptophan 5-monooxygenase activation protein eta)
- SP4 (Sp4 transcription factor)
- CHRNA7 (cholinergic receptor nicotinic alpha 7 subunit)
- KDM5C (lysine demethylase 5C)
- MAP2K7 (mitogen-activated protein kinase kinase 7)

Gene set: Other specified types of schizophrenia, unspecified
